hsa-miR-4764-3p
Homo sapiens, Enrichr library TargetScan microRNA 2017

Set type: predicted targets of a microRNA
Resource: http://www.targetscan.org/

Genes (1960):
ASB13, COIL, PAG1, UBXN10, MEIOC, YJU2B, NCEH1, ZNF354C, VPS13D, NOC3L, USP40, HAPSTR1, ACOT11, PRPF40A, EEF1A1, FAM110C, AASDHPPT, ACTC1, GSG1, ZFY, NMNAT2, DHFR, CTSC, SPATA6, SNN,
IRAK4, GCSAM, STAU1, EIF5A2, MCF2L2, C5orf22, C15orf32, PAGR1, TNFRSF10A, MOB3C, CPPED1, ZNF215, PARP8, MOBP, CNGA2, KCNQ5, ERLIN2, TC2N, GAB1, SOX11, SLC18A1, TP53INP1, ZC3H14, ZNF473, SLC35D1,
RELCH, POU2F1, TRMT5, R3HDM2, CPXM2, BPNT1, SMS, FUT1, CCDC9B, ZNF501, OLFM3, RWDD4, CGGBP1, GATC, SGMS2, AKAP10, PPP1R12A, BHLHE41, STYX, SOWAHD, EIF1, SLC25A24, PPP2R5C, TNS1, NFYA,
KLHL8, TMLHE, PRPSAP1, DMP1, C3orf70, ZNF518A, MCC, RBM3, VPS41, TKTL1, CCDC198, KHDRBS1, ACVR1C, PAXBP1, MR1, M6PR, NPEPPS, ACAP2, CLIC5, DVL3, SMIM8, BTBD7, N4BP1, TNKS, C18orf54,
NTRK2, VSIG10, GDAP1, SLC39A3, ARB2A, SYT16, PDLIM2, C11orf58, CCBE1, UCHL3, MTO1, GPR158, PAPOLG, TMEM33, IL18R1, KICS2, NEK6, BMP6, IVNS1ABP, OGFOD1, ARSB, SYNRG, STARD13, ME1, KITLG,
MEX3A, THAP3, BSN, IFIT5, H2AC4, GOSR1, IFT46, UBA5, HCN1, PNPLA8, PRAMEF9, GMFB, IPMK, CBX5, VANGL1, MED20, BMPR2, ABCB5, CCDC112, TRIM44, MDM2, STUM, ACTR1A, CMKLR1, CCNL2,
OLFML2A, SEC13, GLYATL3, BTLA, PFKFB4, ZNF587, RFPL2, HMGN5, DRAXIN, SMAGP, B3GNT9, C10orf67, PBOV1, KPNB1, PBX2, ZDHHC3, ACP1, CDC42EP4, RAB11FIP4, PCID2, STAT1, SPOPL, PPAT, TEAD1, MCCC2,
HOMER1, ZNF609, SLC24A3, ECRG4, LRATD1, YARS1, RBM8A, ATP1B4, RAB3GAP2, MIEF1, SLC1A2, RBBP4, PTPRE, SOX7, PCMTD1, CAVIN2, BID, PRAMEF5, RBFA, GLCCI1, CEBPA, PAH, IKZF1, ABCA5, PLD6,
SLIT1, SYNPO2, COL6A6, POLI, XK, SEC24A, YEATS2, RALGPS1, RALY, TIAM1, PTK2, PRXL2C, DEDD, LCA5, MEF2D, NMT1, RBSN, STK24, FANCI, SOS1, CCPG1, PHC3, CCDC93, TIFAB, PIGM,
PROSER1, ZSCAN31, RNF213, RIMS3, HBS1L, DICER1, FOXP1, IPCEF1, MIB1, KCNA1, YTHDF1, ENOSF1, SIAE, ARTN, PTPN13, CCDC170, COX10, ZDHHC2, GATAD2B, CCNK, SH3RF1, SIRPB1, DDHD1, PDGFRB, CTDSPL,
KRT10-AS1, ELF3, PHYHIPL, FSHR, FAM177A1, FOCAD, ZNF229, KCNH6, MVB12B, CHRFAM7A, ST8SIA3, PLPP3, PRAMEF19, TMEM39A, C1QTNF7, RAB34, IRGQ, PPARA, SLC7A6OS, ST7L, UBA6, RPL36A-HNRNPH2, KCNJ5, TRA2B, UBR1,
CLEC2L, IRAK3, SNX21, OXSR1, FGD6, ILF3, SNRNP48, IDH3A, HOMEZ, TLX2, PAN3, PPM1A, JADE1, SGO1, ERLIN1, BNC2, EML4, TMOD1, DUSP6, ARAP2, MAP10, MRPL3, CBX7, PRAME, NDP,
MBP, THAP1, CNNM1, GINS3, ADGRG6, TUSC3, RNF170, TENM1, UNC5C, SV2B, NUTM2D, SSR1, FOXO1, PAQR7, ITGA5, NDUFB4, PZP, TIAL1, PPP2R5E, ZNF529, CAMK1G, CCSAP, AGPAT3, USP37, NSUN4,
EMP1, NCMAP, RMI2, CBL, RAPGEF5, PANX1, TIPRL, STN1, ST8SIA1, DCUN1D3, ANKRD46, ZBTB43, TMEM267, CCDC117, NEXMIF, APH1B, LRRC27, CEMIP, TMEM97, FBXO28, PDS5B, ZBED8, C3orf62, TRAPPC10, OLA1,
CPNE5, NUFIP2, GDA, TMX3, PRTG, RNF168, BMP8A, SLC22A1, CDR2, PGR, ZMYM3, MSI2, CSTF2T, CEP44, RXFP3, GJB6, SUFU, TMBIM6, UNC80, ITGAL, C1orf56, RNF141, CA10, RIPK3, C8B,
DBX2, TBC1D5, GPR12, OR8J1, TRIM68, TNFAIP2, KIAA0232, PNMA2, CNBP, FCGR3A, PGCKA1, ZNF780A, ZIC4, NR2C1, PRKAB2, ZNF69, AGPAT4, S100A12, COA5, ZNF181, SERTAD4, GK5, MAP3K14, USP8, ATP11C,
UNC13A, NINJ2, GPAT3, PLXNA4, NR2C2, UBR2, POFUT2, HUS1B, PHF24, DDX18, EPM2A, ZBTB21, PRLR, WHAMM, GNG7, UST, SLC25A28, RPS27A, ADRB3, ZNF619, ZNF106, GSR, CCDC186, FAM120C, ASF1A,
IFNAR1, TNFAIP8, DIO2, NANOS1, LILRB4, MEF2A, DHX58, ANLN, STK38L, RPIA, VPS37A, UBE2R2, ARHGAP22, SPEF2, PHETA2, RORC, PBRM1, FKTN, IBA57, EPHA8, CYP4V2, PSD3, SLC25A42, TRIM26, MYSM1,
P2RY1, ATXN7L3, SLC60A1, UBE2W, TPM3, PCGF3, NR1D2, TNPO2, NR2E1, ST6GAL1, GLS, ARHGAP28, DDX46, TMEM135, RAB27B, DMBX1, KLF12, TMEM237, F8, LBR, PRAMEF4, SHANK2, UBE3D, DACH1, BIRC3,
RPS23, TEP1, ZNF26, F11R, SYNPO, SKA3, ROCK2, RUNX1, DACH2, YWHAZ, MAP1LC3B, SNX1, VPS13C, HYAL1, BTBD3, BAG4, GABRG1, CECR2, CHRNA7, NAPB, PALM2AKAP2, CES3, HNF4G, DENND4B, MTFR1,
WNK3, EVI5, TNFSF15, CHD2, NBEA, CXADR, RPRM, KRT85, SEC22C, SVIP, BARX2, KCNMA1, RNGTT, MACF1, PLSCR4, ZNF765, HMGB3, KRR1, ZNF274, TSLIG3A, TMEM50A, PRAMEF15, HACD3, FBXL17, H2BC21,
MAP3K7CL, AGPS, TTC28, RRAGD, BRAP, SEMA4F, MAGEE2, UHMK1, ZNF680, PGAP1, ZNF25, B4GALT1, ZKSCAN7, IL20RA, RNF103, MFN2, NET1, RNF14, RPL14, ZC3HAV1, SP3, RGS9BP, PYGM, ENSA, DZIP3,
SLC25A30, ESYT3, PLA2G4D, CERT1, IFT54, PPP1R3F, GRHL1, DAZL, VIT, RPP30, ASXL3, SFRP5, PIGA, PPP1R11, FGD4, FAM229B, C11orf52, EXOSC3, FGF7, ESCO2, ZNF526, CLDN10, ARHGAP26, KDELR2, SERPINA11,
PTPRB, FAM86B1, LMTK2, NR3C1, TMEM168, ATG4C, TBX18, CLEC9A, MPPED2, PKP1, ZNF417, CYBB, ZNF407, PTAR1, FUT9, PEX19, KCNN3, ATL2, IL13, LRRC8B, TREM1, MASTL, ZMYM2, TTC7A, ARHGAP29,
TTC23, MYO7A, ADGRF2P, ZC3H15, SCN3B, PEF1, MITF, ODF2L, ZNF696, OTUD6B, FOXP2, MAGT1, CCDC144NL, TRIM17, AMACR, LAGE3, NUAK1, PAQR5, LHFPL3, PRKCI, KIAA0040, ZYG11B, MGAT3, RRP15, SDC2,
CTSS, AEN, FUT3, FGFR2, SAMD5, SRGAP2, XPO5, SLC10A7, TUT4, TERF1, ADH7, CDCA7, XIAP, CORO6, WDR26, DYRK1A, RAD18, PLAU, RND2, RAP2C, ZNF440, HIGD1A, GPER1, PNPLA4, FARP1,
SMG7, WDR48, ARHGEF6, SEC62, CLIC4, HELZ, SOCS6, TCN1, NETO1, DCC, ARHGAP10, SPATA6L, CASP7, YBEY, ITK, SHROOM3, LIN54, ELL3, PDCD1, FRAS1, LAMB1, CRIPT, KIDINS220, KLLN, KATNBL1,
SLC12A7, FEM1C, C5orf63, SPPL2B, HDAC6, CAPRIN1, PDK4, SLC5A12, ATP8B4, DLD, KSR2, FAM171B, MAPK1IP1L, PPIA, RPAIN, SNTB1, C16orf46, CDC42SE1, HNRNPA2B1, OR2W5, SAP18, ANTXR1, ZWILCH, NIN, BRWD3,
ABLIM1, RPL28, WLS, DAZ3, ITGB1BP1, RAP2A, EREG, SAE1, SLC44A2, SRGAP3, UNC13B, AVPR1B, STARD8, SPECC1L, TRMT9B, CALB1, VCP, SLC16A12, MCF2L, USP10, MYEF2, NCF2, TMEM44, GLCE, LYPLAL1,
INHBA, GBP5, EDA, WSCD1, GEMIN7, CREBRF, RALB, HES6, EPM2AIP1, SELENOI, SCRN1, SNX24, ATP6V1H, CASP14, SFTPA1, DLAT, KLF17, COPS2, CALCOCO2, SDHD, ANKRD45, SPATA8, ZSCAN30, RFK, PAX3,
RNF169, SLC37A3, ADGRE2, CDC7, DDX6, PRIMA1, PIGN, ZNF275, ZNF546, UGT2A1, CNOT6L, CALN1, SAR1A, RHOQ, CRPPA, GALNT17, LINC02915, ZNF117, IFT122, KLF9, RBAK, DCDC2, KBTBD12, PANK1, RORB,
IRS1, GOLT1B, IRF6, FLRT3, N4BP3, NEBL, AZIN1, UGT2A2, POPDC1, HDAC2, ARHGEF9, HOOK1, ATP1B2, DNAL1, LEF1, FBXO36, ABCG2, QKI, KCND1, ARMCX3, NALF1, GFRA1, BRWD1, RWDD2B, RDH14,
ALK, CA11, BRD2, EPCIP, ARNT, RAP1GDS1, MEGF10, OSBPL6, COL6A5, PUM2, C5AR1, CD59, GATD3, TRIM5, GPKOW, FAM168B, LPCAT1, CEBPG, UQCC6, PRKAA2, PTPN5, BLTP3A, MBD1, NF2, PAPLN,
OSM, TOMM20, HNRNPLL, TDRD5, COL5A3, ZC3H12B, CREB5, SIN3A, LINC02872, MAPT, ACVR2B, ELFN2, NEUROD1, MYO15A, NIPA1, PIK3CD, HBEGF, HECTD2, RPS6KA6, AFF2, NAP1L1, MBD4, INSIG1, SAMD8, FTH1,
DISC1, SYT12, HOXA9, DNALI1, MARK4, SAMSN1, SH3TC2, ZBTB33, PGM2, GPD2, DIP2B, HCFC2, CAB39, GRSF1, PLPP5, TMEM87B, MPZL1, ZNF814, RBL2, SP4, ZNF792, SESTD1, GPR65, SHISAL1, GPR39,
PRPF38A, LIMD1, TNKS2, GPR68, RAB6B, SERINC5, OCRL, FGD5, HOXA7, KCMF1, CEP57L1, ASB8, CNTN3, GDAP2, CYP4A11, SPAG1, ZNF264, FAN1, ZNF491, IQCC, NKD1, CDH22, RBBP9, TMCC1, MIGA1,
ZNF532, FREM2, IKBIP, FKBP5, PLAAT2, INTS2, C1orf226, REXO1L1P, RIOX2, FBXO3, ELAVL2, BDP1, ATP6V0A2, LOX, ARHGEF38, ATP6V1C1, PLAA, ARSG, FEM1A, CHSY3, SOCS5, SNX19, ATXN7L1, CPT1A, MAD2L1,
PODXL, SPINK2, PRKACB, AK8, ZBTB38, HLA-DRB5, TANC2, LRP4, CAV1, ZNF230, GPRC5B, TSC1, CDKN2B, LHFPL6, SMAD5, SPRY3, WASF1, ENTHD1, ATP8A2, SBSPON, PPP2CA, CYP1B1, RHOU, N4BP2, GOLM2,
ADAMDEC1, KIAA0753, SERPINB8, ZNF397, SPEG, ST6GALNAC1, ASXL1, HMGXB4, CEP63, EYS, PDE10A, MROH9, BDH2, SLC47A1, OXNAD1, CNIH3, JAZF1, PPIAL4G, GNG2, TNRC6B, ZNF652, MASP1, CILK1, ITPR2, NRARP,
TMEM215, GATA2, RUFY2, GPM6B, TAX1BP1, EXOSC2, IGF1R, SLC5A3, APOF, KIAA0825, BRMS1L, MON2, GALNT15, ABT1, JUN, VCPIP1, FUS, KLHL11, RRAGB, AMOTL1, SORCS3, MTRF1L, FAR1, DYNC2H1, TUSC2,
RERE, ADI1, PHIP, MYO1F, ZNF594, HYCC1, KIF18A, PCYT1B, HRNR, AICDA, IGLON5, HECW2, MYL4, ANKHD1-EIF4EBP3, TMEM143, PATJ, TMEM182, USP9Y, C2orf80, ADORA1, TENT4B, ADARB2, SYNGR1, RAB10, PUM3,
IL7, PARD6B, RNF111, SNRNP25, DZIP1, ASB1, FOXN3, DCP1A, NEGR1, BAIAP2, NEIL2, SLC35B4, NAIP, BEND4, TMEM167B, HDAC8, ZBED2, GTF2H5, ASAP1, MAT1A, SOX30, GRID2IP, SETBP1, MYO6, FKBP3,
UMPS, SH3BGRL2, SAFB, PFKFB2, EXPH5, NLK, SRSF3, ATAD2B, RABL3, ZNF416, PEX2, CAMK2N1, LEP, ADAMTS5, ESR2, SYNCRIP, HLA-DMB, ZNF507, NDUFAF4, MACC1, NDRG4, FAXDC2, TRIM14, WTAP, TOR1AIP2,
PCDHB14, ATPAF1, PRH2, CACNA1G, ABCG5, BRAT1, KIAA1217, REEP3, PGP, JDP2, FBXO45, KIF1B, LPP, RELL1, NHLRC2, SPDYA, DAZ1, KLHDC10, TMEM116, USP7, SLFN5, RPL36A, GIMAP6, MAP3K2, GDPD1,
THOC3, DTHD1, CACNA1E, CSKMT, UGGT1, SLC43A2, SNX18, RAG1, SYCP2, C21orf58, PDK2, MTHFD1, BCL2, TDRD3, ARMC1, SLC11A2, ANGEL2, OGDH, IPO9, TLCD4, DCUN1D5, CCL22, ITGB8, CDK8, ENAH,
FXR1, SLC7A8, MTAP, UNC5D, WDR72, ADCY7, VAMP2, HNRNPH2, AKAP12, ITCH, EZH1, INKA2, GNL1, DNAJC3, GLUD1, GOSR2, LUZP4, GMEB1, LGSN, GPX5, SLC35F1, GJB1, ATP10B, LUC7L2, SENP7,
SOX1, NT5C1B-RDH14, RFWD3, ALPI, MRS2, CNTNAP2, PIP4K2B, MDM4, ANKRD40, DMXL2, CNPY1, STX7, GNA14, DNAJC6, STAM2, CWC15, SPAG9, CACNG8, MICB, LYSMD3, SLC10A2, ARIH1, PPP2R1B, ILDR2, RBMS1,
PLAAT5, EIF1AY, IPO11, MTRNR2L7, RNF157, HPSE2, SRSF6, CAPN2, PRSS12, IYD, CALCRL, GCLC, VEPH1, PLXNA1, GAB3, ZNF493, ELF1, MAL2, SRD5A3, CNTD1, CIMIP5, NFKBIZ, SERPINB13, WFIKKN2, KLHL5,
LILRB2, TGOLN2, CAPZA2, ZKSCAN2, BCAP29, ZNF623, EOMES, SF3B3, EML6, RNF7, PTGDR2, PTCH1, DHCR24, GNB4, TUBB6, VAPA, LARGE1, ACOT8, ZCCHC24, EDEM3, PURA, DAB2, TAF5L, TP73, RBM27,
CFAP91, CAMK2D, ADGRF5, GPR26, BASP1, ZCCHC2, FBXL20, CACUL1, AARD, SLC6A15, SOCS4, RFPL1, EARS2, EPHA4, PHKG2, WNT3A, IFT70B, SPRING1, PDE5A, TCF4, BTN3A2, CLDN12, ADIPOQ, CSNK1G1, RBM15B,
SCAF11, LPGAT1, SEMA4D, EPDR1, KBTBD8, TMEM126B, AAK1, LARS1, ZNF681, STIM2, ITPRIPL2, EMCN, ACSL3, ELOVL7, MAVS, TMEM105, SCAI, PRKG2, CLVS1, ZNF37A, MXD1, XTBD1, PLP2, NXPH3, PRR3,
DAZ2, CCDC88A, CDK13, VPS13B, CDK5R1, ALOX5AP, ARID1A, AP4E1, HLA-DRB4, ZNF273, PRR14L, SOX6, C6orf15, RPRD1B, CDHR3, GPRASP3, OTULINL, AEBP2, SMAD4, CNST, TM2D1, ITIH5, TGFB2, TRIM23, CRCP,
ZC2HC1A, ERG, NFIB, USB1, NELL2, ZPBP2, CHD6, HOXC5, ESRP1, IGSF3, KCNJ9, CYYR1, FECH, TPCN1, RIN2, RNF38, EIF4EBP3, ETV3, ZNF74, HS3ST4, XYLB, VWA5A, SPIN1, C4orf46, GATAD2A,
KCTD16, GPR137C, ELK4, PLGLB2, NMNAT1, KLHL9, CD84, SLC12A3, GPAM, MLEC, GABRB3, LARP1, XPR1, ZNF678, PTER, GNPNAT1, EYA4, RABGEF1, PRAMEF11, ITGA4, ZCRB1, TAF8, NSL1, HLA-DRB1, DIRAS2,
SFXN2, PRAMEF18, RPP14, TTLL2, IQGAP2, SH3PXD2A, NADK2, FABP5, RS1, NID1, PIWIL4, BCL2L11, COX18, EAF1, LONRF2, CCDC171, RAPGEF4, ARF6, MRPL19, TWF1, ZNF737, CSNK1G3, SLFN13, CCSER1, MYNN,
ALG9, CDK2, MMD, PBX1, ZDHHC21, SHOX2, ZHX3, QPCT, ZFAND3, IFNK, ZNF816-ZNF321P, ST8SIA2, PPIAL4C, PLGLB1, ZNF605, APPL1, MFN1, ZCCHC17, VRTN, USP14, MIP, ENOX2, PDK3, DTL, PACRG,
SATB2, SERBP1, ANKS1B, NABP1, APCDD1, P4HA1, CACNA1C, IPO8, KRT12, L2HGDH, CSNK1D, UBE2H, RANBP9, RTL6, ADAMTSL3, PAFAH1B1, SLC39A8, HLA-DPB1, NRIP2, YES1, ZNF592, F9, DCAF5, AKR1E2, AP1G1,
ACOT12, CD300E, ZNF365, TBC1D1, RASSF8, TRMT1L, SPATA31D3, KLK7, PLA2G12A, FCF1, PPP1R3D, CAMTA1, ZXDC, LRIG3, EGFLAM, DTWD1, EED, GALNT2, GMNC, MICAL3, MSI1, IL13RA1, IQCJ, CHCHD2, HAS3,
ABI3BP, GPR160, CYB561D1, PPP2R3A, GRIK3, PACSIN2, TOP3A, ATP7A, TMT1A, RHOBTB3, DSC2, USP44, DCP2, PHAX, TIPE1, SMC2, PARP11, NFAM1, TCTN3, PRR27, IDS, KERA, TMOD2, C6, DOK6,
PITPNM3, METTL8, SLC5A9, TFPI, ZFP2, UBAC1, BCLAF3, FLG2, PRMT2, PCYOX1, SPATA18, ZNF527, DENND11, RER1, ENPP4, DNAJC21, CMTM4, OGA, SSTR1, SLITRK1, RBM24, WDR44, PDZD2, LUZP1, CLDN8,
KIAA0319, MAP3K1, RRM2, ANAPC7, COL9A2, YIF1B, SLC17A9, PLEKHA2, STX12, RNF138, TBC1D24, TRIM25, CRTAP, NAA25, MUC15, DCDC1, ZNF557, CCDC85A, MUC13, CENPN, KANSL3, TBCCD1, PEX3, TMCO1, FBXW2,
IQUB, CHCHD7, TASOR, PKNOX1, CUX1, THAP2, RCAN2, PMP2, TRAM2, ARRB1, SDAD1, USP46, COL19A1, ZDHHC15, PHF20L1, LCORL, RGS18, FBXO32, CHM, MTREX, LHFPL2, ALKBH8, DNAJC22, RAPGEF6, SAMD12,
MTM1, LSAMP, AKAP11, CLUL1, ZNF706, ZNF367, USP9X, MARCKS, TMEM92, ERMN, KPNA6, TATDN3, CSRNP2, SMCR8, RAB37, MON1B, CD209, MMS22L, WDR31, CADM2, PPIAL4F, USO1, RNASEH2B, MED12L, AGO1,
EPB41L5, CATSPERT, RIC1, MTMR3, LRRTM2, SNX14, CLCN5, SIGMAR1, TARS1, MSS51, MTG1, GRK3, RAPGEF1, KLHL12, FAM8A1, PYROXD1, FAM131B, LIMK2, ABCD4, SCYL3, MAP9, CREBL2, C19orf44, GALNT7, CAVIN1,
CD69, GRIN2A, GGCT, MS4A2, GANC, QSER1, LEPROTL1, OARD1, NR2F2, EHF, NUTM2G, IFI44L, ST8SIA5, CACNG2, UEVLD, CPEB4, SP1, POSTN, NAA38, BPNT2, SELL, CELSR2, SPATS2L, CAT, EHBP1,
CACNB4, MTR, C10orf105, GUCY1A1, ZNF280B, FGB, EIF4EBP2, FBXO30, TMEM87A, CLUH, ALG10B, CEP85L, PMEPA1, EXD1, KDM5A, SNX30, STRAP, RLIM, SLC7A14, MLYCD, TIGD3, SYNJ2BP, PLP1, FAM86C1P, GABRA4,
AKR1A1, SEPTIN14, RABEP1, FGF9, PKDREJ, DCAF17, DMAC1, COMMD6, TM7SF3, ATP5MF-PTCD1, DRC9, SORBS2, PNPLA1, DRC1, CPD, POLD3, PPM1B, HLA-A, SPCS1, CLDN16, ARFGAP3, YOD1, KCNQ3, MCTS1, TM4SF18,
LEPR, INPP4B, SAP30L, PAIP2B, NSF, STK17B, THUMPD3, DUSP19, CD44, RFC3, RIOK1, EPS8, MRPS35, LRIG1, LPXN, LRP6, SOBP, FANCD2, TBC1D30, SEPSECS, SEMA3C, GPR180, CPNE8, IKZF4, SLC6A2,
POLR2E, ALDH3A2, CKAP2, PON2, GDF11, STEAP4, GABRB2, POLR1F, KLK10, ZCCHC10, MAN1A2, DPPA5, CNR1, FUT2, BTBD9, C10orf88, TRIM13, MED14, SYT6, EEA1, STK32B, PAN2, RASA4, SLC4A7, CAMKK1,
ZNF714, MS4A6A, TRIM2, KAT6B, FRAT1, CTBP2, CCDC6, MRPL21, XPNPEP2, LURAP1, BTN2A1, SLC26A9, ZHX1, IMPG2, ARSD, EGR1, DGCR8, P2RY6, OTULIN, ZNF12, DBT, TTI2, SGCG, ITGAM, HERC4,
ATMIN, TRAPPC3L, SETDB2, SGCD, SNX29, SFRP4, TNNI1, RAB3B, HUWE1, RAD17, ZSCAN20, TMEM230, ZBTB1, MTMR9, ZFHX3, MSRB3, SLCO4C1, REST, PPIAL4D, IL6, C1orf21, SELENOT, PPARGC1B, PLEKHA8, CELF2,
RBM43, ZNF607, KDM7A, RANBP2, TMEM232, SALL2, ATXN10, RUFY3, ZPLD1, INO80D, USP45, SMIM12, AMD1, C1orf141, CD5, HNRNPA3, CA13, MIMS2, SPATA13, CTSO, C19orf12, STX6, FLYWCH1, EBF1, TBR1,
SGMS1, FBXO42, LAMB4, BAALC, GPA33, AMPD3, ZNF805, KDF1, THSD7A, PTPN14, MAB21L1, ZNF189, ERP29, CSRNP3, MLLT10, NAA50, OXCT1, TYMS, CLINT1, UNKL, STAU2, PLCB4, GALR1, RYBP, TLL1,
MSX1, MDGA1, AGL, DCAF4, BIRC2, OLFM4, TRHDE, FZD3, APOL6, SNRPD1, TRERF1, KPNA3, EP300, TSPO2, BBS12, SPIN3, CTNND2, HDX, PURB, MOB1B, SOST, IGF1, TNPO1, ZNF658, SLC30A4,
PCDH17, FAM153B, HOXB3, PTCD1, KLHL42, SLC4A10, CCDC40, UACA, RAB3IP, LILRB3, PI15, GK, RAB6C, CTNND1, GTPBP8, GM2A, KLK2, SNX27, ZBP1, TRAF4, PCSK6, SBK1, PPIAL4E, POMGNT1, SLC7A11,
MBOAT7, ANKH, NREP, OSR2, ONECUT2, SOX5, IGDCC4, TIMM23, CMC4, RASGEF1C, HSP90AA1, TXNDC16, SLC5A8, USP4, RIMKLA, DIDO1, ANKRD44, SPCS2, ACADSB, OSGIN2, SPTBN1, RASSF3, RAB9B, ACTR8, DSTYK,
SEMA3D, VASH2, TGFBR2, ZNHIT3, ZNF471, RMP64, SYNJ2, SSPN, BCAT1, MCTP2, CCDC50, STK17A, SAMD9, TMEM106B, DAZ4, TRIM59, PTPRJ, CAMK4, SLC26A7, LGALS8, ZNF793, PTPDC1, XKR6, ZNF704, JMY,
DGKE, BTRC, ACBD3, BSPRY, SHTN1, C6orf120, DNAAF2, C5orf15, NLRC3, AP3M2, ECHDC3, SMC4, TEX15, KLF15, TBL2, GPRASP1, XPO4, HES2, PREPL, TRIM8, ATP9A, RNF182, GCNT1, AP3M1, LAMTOR3,
GCH1, WDR81, EP400, LRRC37B, GIGYF2, CIP2A, STK26, DNAJB3P, VGLL3, MTMR7
